PDIA6 (Homo sapiens): relations recorded in MSigDB transcription factor motif sets

PDIA6 has its expression controlled by SP1; TAL1; TCF4.